Organism: Mus musculus
Source: DIANA-TarBase v9

Targets supported by HITS-CLIP (8):
- Ccr8 (C-C motif chemokine receptor 8)
- Clta (clathrin light chain A)
- Far1 (fatty acyl CoA reductase 1)
- Ncapd2 (non-SMC condensin I complex, subunit D2)
- P2ry10b (purinergic receptor P2Y, G-protein coupled 10B)
- Rad50 (RAD50 double strand break repair protein)
- Rnf19a (ring finger protein 19A)
- Tcof1 (treacle ribosome biogenesis factor 1)

microRNA: mmu-miR-344g-3p
